Organism: Danio rerio
Source: Gene Ontology annotations
Aspect: molecular function
Evidence codes: IBA biological aspect of ancestor

Genes annotated directly (1):
- tmbim6: enables, IBA

GO term: endoribonuclease inhibitor activity
Binds to and stops, prevents or reduces the activity of endoribonuclease.
Identifier: GO:0060698
Parent terms: is a ribonuclease inhibitor activity
